Gene set: LINC02501
Species: Homo sapiens
Database: Enrichr library lncHUB lncRNA Co-Expression
Set type: genes whose expression correlates most with the named gene across public RNA-seq samples
Resource: https://amp.pharm.mssm.edu/lnchub/

Genes (100):
- SERPINB11 (serpin family B member 11)
- CCT4 (chaperonin containing TCP1 subunit 4)
- CEP68 (centrosomal protein 68)
- C1D (C1D nuclear receptor corepressor)
- PRR20E (proline rich 20E)
- SHOX2 (SHOX homeobox 2)
- CILK1 (ciliogenesis associated kinase 1)
- CEP19 (centrosomal protein 19)
- SLC2A1 (solute carrier family 2 member 1)
- PGD (phosphogluconate dehydrogenase)
- SERPINB12 (serpin family B member 12)
- NSUN2 (NOP2/Sun RNA methyltransferase 2)
- DEPDC1B (DEP domain containing 1B)
- PNO1 (partner of NOB1 homolog)
- SLC16A1 (solute carrier family 16 member 1)
- SYPL1 (synaptophysin like 1)
- LSG1 (large 60S subunit nuclear export GTPase 1)
- PLAC1 (placenta associated 1)
- ICE1 (interactor of little elongation complex ELL subunit 1)
- UBA6 (ubiquitin like modifier activating enzyme 6)
- MLF1 (myeloid leukemia factor 1)
- SANBR (SANT and BTB domain regulator of CSR)
- PCDH7 (protocadherin 7)
- SACK1C (scaffolding CK1 anchoring protein C)
- DDHD2 (DDHD domain containing 2)
- PUS7 (pseudouridine synthase 7)
- PEX13 (peroxisomal biogenesis factor 13)
- TDRD5 (tudor domain containing 5)
- NPL (N-acetylneuraminate pyruvate lyase)
- PEDS1 (plasmanylethanolamine desaturase 1)
- CH25H (cholesterol 25-hydroxylase)
- AFTPH (aftiphilin)
- DIPK2A (divergent protein kinase domain 2A)
- COL17A1 (collagen type XVII alpha 1 chain)
- RSRC1 (arginine and serine rich coiled-coil 1)
- UGT2A2 (UDP glucuronosyltransferase family 2 member A2)
- NEMP2 (nuclear envelope integral membrane protein 2)
- SERTAD2 (SERTA domain containing 2)
- GSTA1 (glutathione S-transferase alpha 1)
- BAG4 (BAG cochaperone 4)
- PF4V1 (platelet factor 4 variant 1)
- RAB5IF (RAB5 interacting factor)
- FAM162A (family with sequence similarity 162 member A)
- PCP4L1 (Purkinje cell protein 4 like 1)
- PAPOLG (poly(A) polymerase gamma)
- LMLN (leishmanolysin like peptidase)
- TMEM44 (transmembrane protein 44)
- TMEM14A (transmembrane protein 14A)
- USP17L1 (ubiquitin specific peptidase 17 like family member 1)
- TGIF2-RAB5IF (TGIF2-RAB5IF readthrough)
- CCDC190 (coiled-coil domain containing 190)
- NOS2 (nitric oxide synthase 2)
- UGT2A1 (UDP glucuronosyltransferase family 2 member A1 complex locus)
- TENT4A (terminal nucleotidyltransferase 4A)
- EIF4EBP1 (eukaryotic translation initiation factor 4E binding protein 1)
- LPIN3 (lipin 3)
- ABCC5 (ATP binding cassette subfamily C member 5)
- CLDN1 (claudin 1)
- DNAAF10 (dynein axonemal assembly factor 10)
- SNAPC1 (small nuclear RNA activating complex polypeptide 1)
- FAM220A (family with sequence similarity 220 member A)
- NAB1 (NGFI-A binding protein 1)
- HDHD5 (haloacid dehalogenase like hydrolase domain containing 5)
- DLK2 (delta like non-canonical Notch ligand 2)
- ABCA4 (ATP binding cassette subfamily A member 4)
- ETAA1 (ETAA1 activator of ATR kinase)
- NTS (neurotensin)
- GMNC (geminin coiled-coil domain containing)
- SERPINB3 (serpin family B member 3)
- GTF2E1 (general transcription factor IIE subunit 1)
- ITGA6 (integrin subunit alpha 6)
- RAB1A (RAB1A, member RAS oncogene family)
- ACTR2 (actin related protein 2)
- TRPV4 (transient receptor potential cation channel subfamily V member 4)
- P2RY1 (purinergic receptor P2Y1)
- DAPL1 (death associated protein like 1)
- C12orf56 (chromosome 12 open reading frame 56)
- NDRG1 (N-myc downstream regulated 1)
- CNGB1 (cyclic nucleotide gated channel subunit beta 1)
- GCLM (glutamate-cysteine ligase modifier subunit)
- KDM3A (lysine demethylase 3A)
- CNTNAP3 (contactin associated protein family member 3)
- TSPEAR (thrombospondin type laminin G domain and EAR repeats)
- OR52M1 (olfactory receptor family 52 subfamily M member 1)
- VPS54 (VPS54 subunit of GARP complex)
- CNTNAP3C (contactin associated protein family member 3C)
- EDARADD (EDAR associated via death domain)
- METAP1 (methionyl aminopeptidase 1)
- LUM (lumican)
- TP63 (tumor protein p63)
- GSTM3 (glutathione S-transferase mu 3)
- ZNF385C (zinc finger protein 385C)
- LSM1 (LSM1 homolog, mRNA degradation associated)
- ADH1C (alcohol dehydrogenase 1C (class I), gamma polypeptide)
- TMEM17 (transmembrane protein 17)
- KRT15 (keratin 15)
- XXYLT1 (xyloside xylosyltransferase 1)
- CYP26B1 (cytochrome P450 family 26 subfamily B member 1)
- WDR53 (WD repeat domain 53)
- KLHL20 (kelch like family member 20)
